Organism: Mus musculus
Source: miEAA, GO Annotations indirect mature

microRNAs (3):
- mmu-miR-686
- mmu-miR-129-5p
- mmu-miR-328-3p

microRNA set: DN2 thymocyte differentiation (GO:1904155)
